Organism: Homo sapiens
Source: Enrichr library Enrichr Users Contributed Lists 2020
Set type: gene lists contributed by users
Resource: https://maayanlab.cloud/Enrichr

Genes (66):
- KIR3DS1 (killer cell immunoglobulin like receptor, three Ig domains and short cytoplasmic tail 1)
- CADM3 (cell adhesion molecule 3)
- KIR3DP1 (killer cell immunoglobulin like receptor, three Ig domains pseudogene 1)
- KIR2DS2 (killer cell immunoglobulin like receptor, two Ig domains and short cytoplasmic tail 2)
- TEX48 (testis expressed 48)
- TXN (thioredoxin)
- CACNG6 (calcium voltage-gated channel auxiliary subunit gamma 6)
- SLAMF6 (SLAM family member 6)
- VWA3A (von Willebrand factor A domain containing 3A)
- KIR2DL4 (killer cell immunoglobulin like receptor, two Ig domains and long cytoplasmic tail 4)
- SNRPE (small nuclear ribonucleoprotein polypeptide E)
- ZNF280B (zinc finger protein 280B)
- SERPINB8 (serpin family B member 8)
- CALR (calreticulin)
- NLRP1 (NLR family pyrin domain containing 1)
- KIR3DL3 (killer cell immunoglobulin like receptor, three Ig domains and long cytoplasmic tail 3)
- WNT6 (Wnt family member 6)
- MARCKS (myristoylated alanine rich protein kinase C substrate)
- ATP6V0E1 (ATPase H+ transporting V0 subunit e1)
- SAMD15 (sterile alpha motif domain containing 15)
- HSPB6 (heat shock protein family B (small) member 6)
- KIR2DS5 (killer cell immunoglobulin like receptor, two Ig domains and short cytoplasmic tail 5)
- UBE2H (ubiquitin conjugating enzyme E2 H)
- DEFB106B (defensin beta 106B)
- LGALS3 (galectin 3)
- KIR3DL1 (killer cell immunoglobulin like receptor, three Ig domains and long cytoplasmic tail 1)
- HOTTIP (HOXA distal transcript antisense RNA)
- KIR2DP1 (killer cell immunoglobulin like receptor, two Ig domains pseudogene 1)
- KIR2DL5B (killer cell immunoglobulin like receptor, two Ig domains and long cytoplasmic tail 5B)
- CC2D2B (coiled-coil and C2 domain containing 2B)
- KIR2DL5A (killer cell immunoglobulin like receptor, two Ig domains and long cytoplasmic tail 5A)
- KIR2DL1 (killer cell immunoglobulin like receptor, two Ig domains and long cytoplasmic tail 1)
- RPL37A (ribosomal protein L37a)
- RPL37AP8 (ribosomal protein L37a pseudogene 8)
- INHBC (inhibin subunit beta C)
- SERPINB2 (serpin family B member 2)
- PSMB4 (proteasome 20S subunit beta 4)
- KIR2DS1 (killer cell immunoglobulin like receptor, two Ig domains and short cytoplasmic tail 1)
- RPS11 (ribosomal protein S11)
- KIR2DL3 (killer cell immunoglobulin like receptor, two Ig domains and long cytoplasmic tail 3)
- RPS10 (ribosomal protein S10)
- KIR3DL2 (killer cell immunoglobulin like receptor, three Ig domains and long cytoplasmic tail 2)
- TMEFF2 (transmembrane protein with EGF like and two follistatin like domains 2)
- KIR2DS4 (killer cell immunoglobulin like receptor, two Ig domains and short cytoplasmic tail 4 (gene/pseudogene))
- ASB12 (ankyrin repeat and SOCS box containing 12)
- LCE1E (late cornified envelope 1E)
- KIR2DL2 (killer cell immunoglobulin like receptor, two Ig domains and long cytoplasmic tail 2)
- HNRNPD (heterogeneous nuclear ribonucleoprotein D)
- DEFB106A (defensin beta 106A)
- GGCX (gamma-glutamyl carboxylase)
- MCF2L (MCF.2 cell line derived transforming sequence like)
- EEF1D (eukaryotic translation elongation factor 1 delta)
- RPL27A (ribosomal protein L27a)
- LRRC25 (leucine rich repeat containing 25)
- EPOR (erythropoietin receptor)
- LCE1C (late cornified envelope 1C)
- ZNF664 (zinc finger protein 664)
- KIR2DS3 (killer cell immunoglobulin like receptor, two Ig domains and short cytoplasmic tail 3)
- LCE1B (late cornified envelope 1B)
- RPL38 (ribosomal protein L38)
- HIF3A (hypoxia inducible factor 3 subunit alpha)
- BASP1 (brain abundant membrane attached signal protein 1)
- AK8 (adenylate kinase 8)
- FAM120A (family with sequence similarity 120 member A)
- MPV17L (MPV17 mitochondrial inner membrane protein like)
- EGFR (epidermal growth factor receptor)

Gene list: Gliblastoma Cell Lines
